# Cebpa (CCAAT/enhancer binding protein alpha) (part 1 of 5)

Organism: Mus musculus
Source: TFLink, small- and large-scale evidence

Targets (17757):
1110004F10Rik, 1500011B03Rik, 1600014C23Rik, 1700001K19Rik, 1700001O22Rik, 1700003F12Rik, 1700003H04Rik, 1700006A11Rik, 1700010I14Rik, 1700012A03Rik, 1700012B07Rik, 1700013D24Rik, 1700018B08Rik, 1700018F24Rik, 1700019A02Rik, 1700020L13Rik, 1700020N01Rik, 1700025B11Rik, 1700025C18Rik, 1700028K03Rik, 1700029H14Rik, 1700034E13Rik, 1700056E22Rik, 1700064H15Rik, 1700067P10Rik,
1700069L16Rik, 1700084M14Rik, 1700102P08Rik, 1700109H08Rik, 1700113H08Rik, 1700122O11Rik, 1700123K08Rik, 1700128F08Rik, 1700129C05Rik, 1810010H24Rik, 1810024B03Rik, 1810049J17Rik, 1810062G17Rik, 1810065E05Rik, 2010109A12Rik, 2010315B03Rik, 2200002D01Rik, 2200002J24Rik, 2210016L21Rik, 2210418O10Rik, 2310002L09Rik, 2310009B15Rik, 2310022A10Rik, 2310033P09Rik, 2310034G01Rik,
2310057M21Rik, 2310061I04Rik, 2410002F23Rik, 2510039O18Rik, 2610008E11Rik, 2610021A01Rik, 2610028H24Rik, 2610318N02Rik, 2700049A03Rik, 2810021J22Rik, 2810408A11Rik, 2900026A02Rik, 3100002H09Rik, 3110001I22Rik, 3110021N24Rik, 3110070M22Rik, 3110082J24Rik, 3300002I08Rik, 3425401B19Rik, 3830403N18Rik, 4833439L19Rik, 4921504E06Rik, 4921508M14Rik, 4930402K13Rik, 4930404H24Rik,
4930407I10Rik, 4930408O17Rik, 4930432M17Rik, 4930438A08Rik, 4930442H23Rik, 4930447C04Rik, 4930455H04Rik, 4930469K13Rik, 4930470P17Rik, 4930474N05Rik, 4930503B20Rik, 4930503L19Rik, 4930507D05Rik, 4930513O06Rik, 4930516K23Rik, 4930518I15Rik, 4930519G04Rik, 4930519P11Rik, 4930522L14Rik, 4930523C07Rik, 4930524J08Rik, 4930535I16Rik, 4930544D05Rik, 4930544G11Rik, 4930550C14Rik,
4930553M12Rik, 4930555F03Rik, 4930556J24Rik, 4930558K02Rik, 4930563M21Rik, 4930564D02Rik, 4930579F01Rik, 4930583I09Rik, 4930595D18Rik, 4930596D02Rik, 4931400O07Rik, 4931422A03Rik, 4931429L15Rik, 4932414N04Rik, 4933402D24Rik, 4933402N03Rik, 4933406P04Rik, 4933407L21Rik, 4933408J17Rik, 4933409G03Rik, 4933411G06Rik, 4933415A04Rik, 4933416I08Rik, 4933421I07Rik, 4933424G06Rik,
4933427D06Rik, 4933427D14Rik, 4933427I04Rik, 4933428G20Rik, 4933430I17Rik, 5330417H12Rik, 5530401A14Rik, 5730522E02Rik, 5730596B20Rik, 5930422O12Rik, 6030452D12Rik, 6030469F06Rik, 6030498E09Rik, 6330409D20Rik, 6430548M08Rik, 6430550D23Rik, 6820408C15Rik, 8030441M13Rik, 9030624G23Rik, 9130008F23Rik, 9130213A22Rik, 9130230L23Rik, 9230106D20Rik, 9230109A22Rik, 9230112D13Rik,
9330159F19Rik, 9330161L09Rik, 9430015G10Rik, 9430069I07Rik, 9430097D07Rik, 9530002B09Rik, 9530068E07Rik, 9630041A04Rik, 9830107B12Rik, 9930022D16Rik, 9930111J21Rik1, 9930111J21Rik2, A030005K14Rik, A130051J06Rik, A130057D12Rik, A1bg, A1cf, A230052G05Rik, A230072I06Rik, A330017A19Rik, A330070K13Rik, A3galt2, A430033K04Rik, A4galt, A530016L24Rik,
A530064D06Rik, A530084C06Rik, A630001G21Rik, A630010A05Rik, A630023A22Rik, A630076J17Rik, A630095N17Rik, A730015C16Rik, A730018C14Rik, A730049H05Rik, A730061H03Rik, A730071L15Rik, A830005F24Rik, A830031A19Rik, A930002H24Rik, A930003A15Rik, A930004D18Rik, A930009A15Rik, A930033H14Rik, AA474408, AA986860, Aaas, Aacs, Aadac, Aadacl2,
Aadacl2fm1, Aadacl2fm2, Aadacl2fm3, Aadacl3, Aadacl4fm2, Aadacl4fm4, Aadat, Aagab, Aak1, Aamdc, Aamp, Aanat, Aar2, Aard, Aars1, Aars2, Aarsd1, Aasdh, Aasdhppt, Aass, Aatf, Aatk, AB124611, Abat, Abca1,
Abca12, Abca13, Abca14, Abca16, Abca17, Abca2, Abca3, Abca4, Abca5, Abca6, Abca7, Abca8a, Abca8b, Abca9, Abcb10, Abcb11, Abcb1a, Abcb1b, Abcb4, Abcb6, Abcb7, Abcb8, Abcb9, Abcc1, Abcc10,
Abcc12, Abcc2, Abcc3, Abcc4, Abcc5, Abcc6, Abcc8, Abcc9, Abcd1, Abcd2, Abcd3, Abcd4, Abce1, Abcf1, Abcf2, Abcf3, Abcg1, Abcg2, Abcg3, Abcg4, Abcg5, Abcg8, Abhd10, Abhd11, Abhd12,
Abhd12b, Abhd13, Abhd14a, Abhd14b, Abhd15, Abhd16a, Abhd16b, Abhd17a, Abhd17b, Abhd17c, Abhd18, Abhd2, Abhd3, Abhd4, Abhd5, Abhd6, Abhd8, Abi1, Abi2, Abi3, Abi3bp, Abitram, Abl1, Abl2, Ablim1,
Ablim2, Ablim3, Abo, Abr, Abra, Abracl, Abraxas1, Abraxas2, Abt1, Abtb1, Abtb2, Abtb3, Acaa1a, Acaa1b, Acaa2, Acaca, Acacb, Acad10, Acad11, Acad12, Acad8, Acad9, Acadl, Acadm, Acads,
Acadsb, Acadvl, Acan, Acap1, Acap2, Acap3, Acat1, Acat2, Acat3, Acbd3, Acbd4, Acbd5, Acbd6, Acbd7, Accs, Accsl, Acd, Ace, Acer2, Acer3, Ache, Acin1, Ackr1, Ackr2, Ackr3,
Ackr4, Ackr5, Acly, Acmsd, Acnat1, Acnat2, Aco1, Aco2, Acod1, Acot1, Acot10, Acot11, Acot12, Acot13, Acot2, Acot3, Acot4, Acot5, Acot6, Acot7, Acot8, Acot9, Acox1, Acox2, Acox3,
Acoxl, Acp1, Acp2, Acp3, Acp4, Acp5, Acp6, Acp7, Acr, Acrbp, Acsbg1, Acsbg2, Acsbg3, Acsf2, Acsf3, Acsl1, Acsl3, Acsl4, Acsl5, Acsl6, Acsm1, Acsm2, Acsm3, Acsm5, Acss1,
Acss2, Acss3, Acta1, Acta2, Actb, Actc1, Actg1, Actg2, Actl10, Actl6a, Actl6b, Actl7a, Actl7b, Actn1, Actn2, Actn3, Actn4, Actr10, Actr1a, Actr1b, Actr2, Actr3, Actr3b, Actr5, Actr6,
Actr8, Actrt1, Actrt2, Actrt3, Acvr1, Acvr1b, Acvr1c, Acvr2a, Acvr2b, Acvrl1, Acy1, Acy3, Acyp1, Acyp2, Ada, Adad1, Adam10, Adam11, Adam12, Adam15, Adam17, Adam18, Adam19, Adam1a, Adam2,
Adam21, Adam22, Adam23, Adam26b, Adam28, Adam3, Adam32, Adam33, Adam34, Adam5, Adam8, Adam9, Adamdec1, Adamts1, Adamts10, Adamts12, Adamts13, Adamts14, Adamts16, Adamts17, Adamts18, Adamts2, Adamts20, Adamts3, Adamts4,
Adamts5, Adamts6, Adamts7, Adamts8, Adamts9, Adamtsl1, Adamtsl2, Adamtsl3, Adamtsl4, Adamtsl5, Adap1, Adap2, Adar, Adarb1, Adarb2, Adat1, Adat2, Adat3, Adck1, Adck2, Adck5, Adcy1, Adcy10, Adcy3, Adcy4,
Adcy6, Adcy7, Adcy8, Adcy9, Adcyap1r1, Add1, Add3, Adgb, Adgra1, Adgra2, Adgra3, Adgrb1, Adgrb2, Adgrb3, Adgrd1, Adgre1, Adgre4, Adgre5, Adgrf1, Adgrf2, Adgrf3, Adgrg1, Adgrg2, Adgrg3, Adgrg5,
Adgrg6, Adgrl1, Adgrl2, Adgrl3, Adgrl4, Adgrv1, Adh1, Adh4, Adh5, Adh6a, Adh6b, Adh7, Adhfe1, Adi1, Adig, Adipoq, Adipor1, Adipor2, Adk, Adm, Adnp, Adnp2, Ado, Adora2a, Adora2b,
Adora3, Adpgk, Adprh, Adprhl1, Adprm, Adprs, Adra1a, Adra1b, Adra1d, Adra2b, Adra2c, Adrb1, Adrb2, Adrb3, Adrm1, Adrm1b, Adsl, Adss1, Adss2, Adtrp, Aebp1, Aebp2, Aen, AF366264, Afap1,
Afap1l1, Afap1l2, Afdn, Aff1, Aff2, Aff4, Afg1l, Afg2a, Afg3l1, Afg3l2, Afm, Afmid, Afp, Aftph, Aga, Agap1, Agap2, Agap3, Agbl1, Agbl2, Agbl3, Agbl4, Agbl5, Ager, Agfg1,
Agfg2, Aggf1, Agk, Agl, Agmat, Agmo, Ago1, Ago2, Ago3, Ago4, Agpat1, Agpat2, Agpat3, Agpat4, Agpat5, Agps, Agr2, Agr3, Agrn, Agrp, Agt, Agtpbp1, Agtr1a, Agtr2, Agtrap,
Agxt, Agxt2, Ahctf1, Ahcy, Ahcyl1, Ahcyl2, Ahdc1, Ahi1, Ahnak, Ahnak2, Ahrr, Ahsa1, Ahsa2, Ahsg, AI182371, AI606181, AI854703, AI987944, Aicda, Aida, Aif1, Aif1l, Aifm1, Aifm2, Aifm3,
Aig1, Aim2, Aimp1, Aimp2, Aip, Aipl1, Aire, Airim, Ajm1, Ajuba, Ak1, AK157302, Ak2, Ak3, Ak4, Ak5, Ak6, Ak7, Ak8, Ak9, Akain1, Akap1, Akap10, Akap11, Akap12,
Akap13, Akap17b, Akap3, Akap4, Akap5, Akap6, Akap7, Akap8, Akap8l, Akap9, Akip1, Akirin1, Akirin2, Akna, Aknad1, Akp3, Akr1a1, Akr1b1, Akr1b10, Akr1b7, Akr1b8, Akr1c12, Akr1c13, Akr1c14, Akr1c18,
Akr1c19, Akr1c20, Akr1c21, Akr1c6, Akr1cl, Akr1d1, Akr1e1, Akr7a5, Akt1, Akt1s1, Akt2, Akt3, Aktip, Alad, Alas1, Alas2, Alb, Albfm1, Alcam, Aldh16a1, Aldh18a1, Aldh1a1, Aldh1a2, Aldh1a3, Aldh1a7,
Aldh1b1, Aldh1l1, Aldh1l2, Aldh2, Aldh3a1, Aldh3a2, Aldh3b1, Aldh3b2, Aldh4a1, Aldh5a1, Aldh6a1, Aldh7a1, Aldh8a1, Aldh9a1, Aldoa, Aldob, Aldoc, Alg1, Alg10, Alg11, Alg12, Alg13, Alg14, Alg2, Alg3,
Alg5, Alg6, Alg8, Alg9, Alk, Alkal1, Alkal2, Alkbh1, Alkbh2, Alkbh3, Alkbh4, Alkbh5, Alkbh6, Alkbh7, Alkbh8, Alms1, Alox12b, Alox12e, Alox15, Alox5, Alox5ap, Alox8, Aloxe3, Alpi, Alpk1,
Alpk2, Alpk3, Alpl, Alppl2, Als2, Als2cl, Alyref, Alyref2, Amacr, Ambn, Ambp, Ambra1, Amd1, Amdhd1, Amdhd2, Amelx, Amer1, Amer2, Amer3, Amfr, Amh, Amhr2, Amigo1, Amigo3, Ammecr1,
Ammecr1l, Amn, Amn1, Amot, Amotl1, Amotl2, Ampd1, Ampd2, Ampd3, Amph, Amt, Amtn, Amy1, Amz1, Amz2, Anapc1, Anapc10, Anapc11, Anapc13, Anapc15, Anapc15-ps, Anapc16, Anapc2, Anapc4, Anapc5,
Anapc7, Ang, Ang4, Ang5, Ang6, Angel1, Angel2, Angpt1, Angpt2, Angpt4, Angptl1, Angptl2, Angptl3, Angptl4, Angptl6, Angptl7, Angptl8, Ank, Ank1, Ank2, Ank3, Ankdd1b, Ankef1, Ankfy1, Ankhd1,
Ankib1, Ankk1, Ankle1, Ankle2, Ankmy1, Ankmy2, Ankra2, Ankrd1, Ankrd10, Ankrd11, Ankrd12, Ankrd13a, Ankrd13b, Ankrd13c, Ankrd13d, Ankrd16, Ankrd17, Ankrd2, Ankrd22, Ankrd23, Ankrd24, Ankrd26, Ankrd27, Ankrd28, Ankrd29,
Ankrd33, Ankrd33b, Ankrd34a, Ankrd34b, Ankrd34c, Ankrd35, Ankrd37, Ankrd39, Ankrd40, Ankrd40cl, Ankrd42, Ankrd44, Ankrd45, Ankrd46, Ankrd48, Ankrd50, Ankrd52, Ankrd54, Ankrd55, Ankrd6, Ankrd60, Ankrd65, Ankrd66, Ankrd68, Ankrd9,
Anks1, Anks1b, Anks3, Anks4b, Anks6, Ankub1, Ankzf1, Anln, Ano1, Ano10, Ano2, Ano3, Ano4, Ano5, Ano6, Ano7, Ano8, Anp32a, Anp32b, Anp32e, Anpep, Antkmt, Antxr1, Antxr2, Anxa1,
Anxa11, Anxa2, Anxa3, Anxa4, Anxa5, Anxa6, Anxa7, Anxa8, Anxa9, Aoah, Aoc1, Aoc1l1, Aoc1l3, Aoc2, Aoc3, Aopep, Aox1, Aox2, Aox3, Aox4, Ap1ar, Ap1b1, Ap1g1, Ap1g2, Ap1m1,
Ap1s1, Ap1s2, Ap1s3, Ap2a1, Ap2a2, Ap2b1, Ap2m1, Ap2s1, Ap3b1, Ap3b2, Ap3d1, Ap3m1, Ap3m2, Ap3s1, Ap3s2, Ap4b1, Ap4e1, Ap4m1, Ap4s1, Ap5b1, Ap5m1, Ap5s1, Ap5z1, Apaf1, Apba1,
Apba2, Apba3, Apbb1, Apbb1ip, Apbb2, Apbb3, Apc, Apc2, Apcdd1, Apcs, Apeh, Apela, Apex1, Apex2, Aph1a, Aph1b, Aph1c, Api5, Apip, Aplf, Apln, Aplnr, Aplp1, Aplp2, Apmap,
Apoa1, Apoa2, Apoa4, Apoa5, Apob, Apobec1, Apobec3, Apobec4, Apobr, Apoc1, Apoc2, Apoc3, Apoc4, Apod, Apoe, Apof, Apoh, Apol6, Apol7a, Apol7c, Apol7e, Apol8, Apol9a, Apol9b, Apold1,
Apom, Apon, Apoo, Apool, App, Appbp2, Appl1, Appl2, Aprt, Aptx, Aqp1, Aqp11, Aqp12, Aqp2, Aqp3, Aqp4, Aqp7, Aqp8, Aqp9, Aqr, Ar, Araf, Arap1, Arap2, Arap3,
Arb2a, Arc, Arcn1, Areg, Arel1, Arf1, Arf2, Arf3, Arf4, Arf5, Arf6, Arfgap1, Arfgap2, Arfgap3, Arfgef1, Arfgef2, Arfgef3, Arfip1, Arfip2, Arfrp1, Arg1, Arg2, Arglu1, Arhgap1, Arhgap10,
Arhgap11a, Arhgap12, Arhgap15, Arhgap17, Arhgap18, Arhgap19, Arhgap20, Arhgap21, Arhgap22, Arhgap23, Arhgap24, Arhgap25, Arhgap26, Arhgap27, Arhgap28, Arhgap29, Arhgap30, Arhgap31, Arhgap32, Arhgap33, Arhgap35, Arhgap36, Arhgap39, Arhgap4, Arhgap40,
Arhgap42, Arhgap44, Arhgap45, Arhgap6, Arhgap8, Arhgap9, Arhgdia, Arhgdib, Arhgdig, Arhgef1, Arhgef10, Arhgef10l, Arhgef11, Arhgef12, Arhgef15, Arhgef16, Arhgef17, Arhgef18, Arhgef19, Arhgef2, Arhgef25, Arhgef26, Arhgef28, Arhgef3, Arhgef33,
Arhgef37, Arhgef38, Arhgef39, Arhgef4, Arhgef40, Arhgef5, Arhgef6, Arhgef7, Arhgef9, Arid1a, Arid1b, Arid2, Arid3a, Arid3b, Arid3c, Arid4a, Arid4b, Arid5a, Arid5b, Arih1, Arih2, Ark2c, Ark2n, Arl1, Arl10,
Arl11, Arl13b, Arl14, Arl14ep, Arl14epl, Arl15, Arl16, Arl2, Arl2bp, Arl3, Arl4a, Arl4c, Arl4d, Arl5a, Arl5b, Arl5c, Arl6, Arl6ip1, Arl6ip4, Arl6ip5, Arl6ip6, Arl8a, Arl8b, Arl9, Armc1,
Armc10, Armc2, Armc3, Armc5, Armc6, Armc7, Armc8, Armc9, Armcx1, Armcx2, Armcx3, Armcx4, Armcx5, Armcx6, Armh1, Armh2, Armh3, Armh4, Arnt, Arpc1a, Arpc1b, Arpc2, Arpc3, Arpc4, Arpc5,
Arpc5l, Arpin, Arpp19, Arpp21, Arr3, Arrb1, Arrb2, Arrdc1, Arrdc2, Arrdc3, Arrdc4, Arrdc5, Arsa, Arsb, Arsg, Arsi, Arsj, Arsk, Art3, Art5, Artn, Arv1, Arvcf, Arxes1, Arxes2,
As3mt, Asah1, Asah2, Asap1, Asap2, Asap3, Asb1, Asb10, Asb11, Asb12, Asb13, Asb14, Asb15, Asb16, Asb17, Asb18, Asb2, Asb3, Asb4, Asb5, Asb6, Asb7, Asb8, Asb9, Ascc1,
Ascc2, Ascc3, Ascl2, Ascl4, Ascl5, Asf1a, Asf1b, Asgr1, Asgr2, Ash1l, Ash2l, Asic1, Asic2, Asic3, Asic4, Asic5, Asl, Asns, Asnsd1, Aspa, Aspdh, Aspg, Asph, Asphd1, Asphd2,
Aspm, Aspn, Aspscr1, Asrgl1, Ass1, Aste1, Astl, Astn1, Asxl1, Asxl2, Asxl3, Asz1, Atad1, Atad2, Atad2b, Atad3a, Atad5, Atat1, Atcay, Ate1, Atf1, Atf2, Atf3, Atf4, Atf5,
Atf6, Atf6b, Atf7, Atf7ip, Atg10, Atg101, Atg12, Atg13, Atg14, Atg16l1, Atg16l2, Atg2a, Atg2b, Atg3, Atg4a, Atg4b, Atg4c, Atg4d, Atg5, Atg7, Atg9a, Atg9b, Atic, Atl1, Atl2,
Atl3, Atm, Atmin, Atn1, Atoh7, Atoh8, Atosa, Atosb, Atox1, Atp10a, Atp10b, Atp10d, Atp11a, Atp11b, Atp11c, Atp12a, Atp13a1, Atp13a2, Atp13a3, Atp13a4, Atp13a5, Atp1a1, Atp1a2, Atp1a3, Atp1a4,
Atp1b1, Atp1b2, Atp1b3, Atp23, Atp2a1, Atp2a2, Atp2a3, Atp2b1, Atp2b2, Atp2b4, Atp2c1, Atp2c2, Atp4a, Atp4b, Atp5f1a, Atp5f1b, Atp5f1c, Atp5f1d, Atp5f1e, Atp5if1, Atp5mc1, Atp5mc2, Atp5mc3, Atp5me, Atp5mf,
Atp5mg, Atp5mj, Atp5mk, Atp5pb, Atp5pd, Atp5pf, Atp5po, Atp6ap1, Atp6ap1l, Atp6ap2, Atp6v0a1, Atp6v0a2, Atp6v0a4, Atp6v0b, Atp6v0c, Atp6v0d1, Atp6v0d2, Atp6v0e, Atp6v0e2, Atp6v1a, Atp6v1b1, Atp6v1b2, Atp6v1c1, Atp6v1c2, Atp6v1d,
Atp6v1e1, Atp6v1e2, Atp6v1f, Atp6v1g1, Atp6v1g2, Atp6v1g3, Atp6v1h, Atp7a, Atp7b, Atp8a1, Atp8a2, Atp8b1, Atp8b2, Atp8b3, Atp8b4, Atp8b5, Atp9a, Atp9b, Atpaf1, Atpaf2, Atpsckmt, Atr, Atraid, Atrip, Atrn,
Atrnl1, Atrx, Atxn1, Atxn10, Atxn1l, Atxn2, Atxn2l, Atxn3, Atxn7, Atxn7l1, Atxn7l2, Atxn7l3, Atxn7l3b, AU018091, AU040320, AU041133, Auh, Aunip, Aup1, Aurka, Aurkaip1, Aurkb, Aurkc, Auts2, Aven,
Avil, Avl9, Avpi1, Avpr1a, Avpr1b, Avpr2, AW146154, AW551984, AW554918, Awat1, Awat2, Axdnd1, Axin1, Axin2, Axl, AY074887, AY358078, Azgp1, Azi2, Azin1, Azin2, B130006D01Rik, B230104I21Rik, B230217C12Rik, B230307C23Rik,
B2m, B3galnt1, B3galnt2, B3galt1, B3galt4, B3galt5, B3galt6, B3galt9, B3gat1, B3gat3, B3glct, B3gnt2, B3gnt3, B3gnt5, B3gnt7, B3gnt9, B430218F22Rik, B430305J03Rik, B4galnt1, B4galnt2, B4galnt3, B4galnt4, B4galt1, B4galt2, B4galt3,
B4galt4, B4galt5, B4galt6, B4galt7, B4gat1, B630019K06Rik, B930094E09Rik, B9d1, B9d2, Baalc, Baat, Babam1, Babam2, Bacc1, Bace1, Bace2, Bach1, Bach2, Bad, Bag1, Bag2, Bag3, Bag4, Bag5, Bag6,
Bahcc1, Bahd1, Baiap2, Baiap2l1, Baiap2l2, Baiap3, Bak1, Bambi, Banf1, Banf2, Bank1, Banp, Bap1, Bard1, Barhl1, Barx1, Basp1, Batf, Batf2, Batf3, Bax, Baz1a, Baz1b, Baz2a, Baz2b,
BB014433, BB019430, Bbc3, Bbip1, Bbof1, Bbox1, Bbs1, Bbs10, Bbs12, Bbs2, Bbs4, Bbs5, Bbs7, Bbs9, Bbx, BC024139, BC024978, BC025920, BC029722, BC030500, BC034090, BC035044, BC035947, BC048507, BC048562,
BC048679, BC049762, BC051142, BC106179, Bcam, Bcan, Bcap29, Bcap31, Bcar1, Bcar3, Bcas1, Bcas2, Bcas3, Bcat1, Bcat2, Bccip, Bcdin3d, Bche, Bckdha, Bckdhb, Bckdk, Bcl10, Bcl11a, Bcl11b, Bcl2,
Bcl2a1a, Bcl2a1b, Bcl2a1c, Bcl2a1d, Bcl2l1, Bcl2l10, Bcl2l11, Bcl2l12, Bcl2l13, Bcl2l14, Bcl2l15, Bcl2l2, Bcl3, Bcl6, Bcl6b, Bcl7a, Bcl7b, Bcl7c, Bcl9, Bcl9l, Bclaf1, Bclaf3, Bco1, Bco2, Bcor,
Bcorl1, Bcr, Bcs1l, Bdh1, Bdh2, Bdkrb1, Bdkrb2, Bdnf, Bdp1, Bean1, Becn1, Becn2, Bend3, Bend4, Bend5, Bend6, Bend7, Best1, Best3, Bet1, Bet1l, Bex4, Bex6, Bfar, Bfsp1,
Bfsp2, Bglap, Bglap2, Bglap3, Bgn, Bhlha9, Bhlhb9, Bhlhe40, Bhlhe41, Bhmt, Bhmt2, Bicc1, Bicd1, Bicd2, Bicdl1, Bicdl2, Bicral, Bid, Bik, Bin1, Bin2, Bin3, Birc2, Birc3, Birc5,
Birc6, Birc7, Bivm, Blcap, Blk, Blm, Blmh, Blnk, Bloc1s1, Bloc1s2, Bloc1s3, Bloc1s4, Bloc1s5, Bloc1s6, Bltp1, Bltp3a, Bltp3b, Blvra, Blvrb, Blzf1, Bmal1, Bmal2, Bmerb1, Bmf, Bmi1,
Bmp1, Bmp10, Bmp2, Bmp2k, Bmp4, Bmp5, Bmp6, Bmp7, Bmp8a, Bmp8b, Bmper, Bmpr1a, Bmpr1b, Bmpr2, Bms1, Bmx, Bmyc, Bnc2, Bnip1, Bnip2, Bnip3, Bnip3l, Bnip5, Bnipl, Bod1,
Bod1l, Bok, Bola1, Bola2, Bola3, Boll, Bop1, Bora, Borcs5, Borcs6, Borcs7, Borcs8, Bpgm, Bphl, Bpi, Bpifa1, Bpifa2, Bpifa3, Bpifa5, Bpifb1, Bpifb4, Bpifb5, Bpifb6, Bpifb9b, Bpifc,
Bpnt1, Bpnt2, Bptf, Braf, Brap, Brat1, Brca1, Brca2, Brcc3, Brd1, Brd10, Brd2, Brd3, Brd4, Brd7, Brd8, Brd8dc, Brd9, Brdt, Brf1, Brf2, Bri3, Bri3bp, Brinp1, Brinp2,
Brinp3, Brip1, Brix1, Brk1, Brme1, Brms1, Brms1l, Brox, Brpf1, Brpf3, Brsk2, Brwd1, Brwd3, Bscl2, Bsdc1, Bsg, Bsn, Bsnd, Bsph1, Bsph2, Bspry, Bst1, Bst2, Bsx, Btaf1,
Btbd1, Btbd10, Btbd16, Btbd17, Btbd19, Btbd2, Btbd3, Btbd6, Btbd7, Btbd8, Btbd9, Btc, Btd, Btf3, Btf3l4, Btg1, Btg1c, Btg2, Btg3, Btg4, Btk, Btla, Btn1a1, Btn2a2, Btnl10,
Btnl4, Btnl6, Btnl9, Btrc, Bub1, Bub1b, Bub3, Bud13, Bud23, Bud31, Bysl, Bzw1, Bzw2, C030005K15Rik, C130032M10Rik, C130050O18Rik, C1d, C1galt1, C1galt1c1, C1qa, C1qb, C1qbp, C1qc, C1ql1, C1ql2,
C1ql3, C1ql4, C1qtnf1, C1qtnf12, C1qtnf2, C1qtnf3, C1qtnf5, C1qtnf6, C1qtnf7, C1ra, C1rb, C1rl, C1s1, C1s2, C2, C2cd2, C2cd2l, C2cd3, C2cd4b, C2cd4c, C2cd5, C3, C3ar1, C4b, C4bp,
C5ar1, C5ar2, C6, C7, C730034F03Rik, C87499, C8a, C8b, C8g, C9, Ca1, Ca10, Ca11, Ca12, Ca13, Ca14, Ca2, Ca3, Ca4, Ca5a, Ca5b, Ca6, Ca7, Ca8, Ca9,
Caap1, Cab39, Cab39l, Cabcoco1, Cabin1, Cables1, Cables2, Cabp1, Cabp2, Cabp4, Cabs1, Cabyr, Cacfd1, Cachd1, Cacna1a, Cacna1b, Cacna1c, Cacna1d, Cacna1e, Cacna1f, Cacna1g, Cacna1h, Cacna1i, Cacna1s, Cacna2d1,
Cacna2d2, Cacna2d3, Cacna2d4, Cacnb1, Cacnb2, Cacnb3, Cacnb4, Cacng1, Cacng2, Cacng3, Cacng4, Cacng5, Cacng6, Cacng8, Cactin, Cacul1, Cacybp, Cad, Cadm1, Cadm2, Cadm3, Cadm4, Cadps, Cadps2, Cage1,
Calb1, Calb2, Calca, Calcb, Calcoco1, Calcr, Calcrl, Cald1, Calhm1, Calhm2, Calhm3, Calhm5, Calhm6, Calm1, Calm2, Calm3, Calm4, Calm5, Calml4, Caln1, Calr, Calr3, Calr4, Calu, Caly,
Camk1, Camk1d, Camk1g, Camk2a, Camk2b, Camk2d, Camk2g, Camk2n1, Camk2n2, Camk4, Camkk1, Camkk2, Camkmt, Camkv, Caml, Camp, Camsap1, Camsap2, Camsap3, Camta1, Camta2, Cand1, Cand2, Cant1, Canx,
Cap1, Cap2, Capn1, Capn10, Capn12, Capn13, Capn15, Capn2, Capn3, Capn5, Capn7, Capn8, Capn9, Capns1, Capns2, Caprin1, Caprin2, Caps2, Capsl, Capstert, Capza1, Capza2, Capza3, Capzb, Card10,
Card11, Card14, Card19, Card6, Card9, Carf, Carhsp1, Carinh, Carm1, Carmil1, Carmil2, Carmil3, Carnmt1, Carns1, Cars1, Cars2, Cartpt, Casc3, Casd1, Cask, Caskin2, Casp1, Casp12, Casp16, Casp2,
Casp3, Casp4, Casp6, Casp7, Casp8, Casp8ap2, Casp9, Casq1, Casq2, Cass4, Cast, Castor1, Castor2, Casz1, Cat, Catip, Catsper2, Catsper3, Catsperb, Catsperd, Catspere2, Catsperg1, Catsperh, Catsperz, Cav1,
Cav2, Cav3, Cavin1, Cavin2, Cavin3, Cavin4, Cbarp, Cbfa2t2, Cbfa2t3, Cbfb, Cbl, Cblb, Cblc, Cbll1, Cbln1, Cbln2, Cbln3, Cbr1, Cbr2, Cbr3, Cbr4, Cbs, Cbx1, Cbx2, Cbx4,
Cbx5, Cbx6, Cbx7, Cbx8, Cby1, Cby3, Cc2d1a, Cc2d1b, Cc2d2a, Ccar1, Ccar2, Ccbe1, Ccdc102a, Ccdc106, Ccdc107, Ccdc110, Ccdc112, Ccdc116, Ccdc117, Ccdc12, Ccdc120, Ccdc121, Ccdc121rt2, Ccdc122, Ccdc124,
Ccdc125, Ccdc126, Ccdc127, Ccdc13, Ccdc134, Ccdc136, Ccdc137, Ccdc138, Ccdc14, Ccdc141, Ccdc146, Ccdc148, Ccdc149, Ccdc15, Ccdc150, Ccdc152, Ccdc154, Ccdc157, Ccdc158, Ccdc159, Ccdc160, Ccdc162, Ccdc163, Ccdc167, Ccdc169,
Ccdc17, Ccdc170, Ccdc171, Ccdc172, Ccdc174, Ccdc175, Ccdc177, Ccdc18, Ccdc180, Ccdc181, Ccdc183, Ccdc184, Ccdc185, Ccdc186, Ccdc187, Ccdc188, Ccdc190, Ccdc191, Ccdc192, Ccdc196, Ccdc22, Ccdc24, Ccdc25, Ccdc28a, Ccdc28b,
Ccdc30, Ccdc32, Ccdc33, Ccdc34, Ccdc38, Ccdc39, Ccdc40, Ccdc42, Ccdc43, Ccdc47, Ccdc50, Ccdc51, Ccdc54, Ccdc57, Ccdc59, Ccdc6, Ccdc61, Ccdc62, Ccdc63, Ccdc66, Ccdc68, Ccdc69, Ccdc71, Ccdc71l, Ccdc73,
Ccdc74a, Ccdc77, Ccdc78, Ccdc7a, Ccdc7b, Ccdc8, Ccdc80, Ccdc83, Ccdc85a, Ccdc85b, Ccdc85c, Ccdc86, Ccdc87, Ccdc88a, Ccdc88b, Ccdc88c, Ccdc9, Ccdc90b, Ccdc91, Ccdc92, Ccdc92b, Ccdc93, Ccdc97, Ccdc9b, Ccer1,
Ccer2, Cchcr1, Ccin, Cck, Cckar, Ccl11, Ccl12, Ccl2, Ccl20, Ccl22, Ccl24, Ccl25, Ccl26, Ccl27a, Ccl3, Ccl4, Ccl5, Ccl6, Ccl7, Ccl8, Ccl9, Ccm2, Ccm2l, Ccn1, Ccn2,
Ccn3, Ccn4, Ccn5, Ccna1, Ccna2, Ccnb1, Ccnb1ip1, Ccnb2, Ccnb3, Ccnc, Ccnd1, Ccnd2, Ccnd3, Ccndbp1, Ccne1, Ccne2, Ccnf, Ccng1, Ccng2, Ccnh, Ccni, Ccnj, Ccnjl, Ccnk, Ccnl1,
Ccnl2, Ccno, Ccnq, Ccnt1, Ccnt2, Ccny, Ccnyl1, Ccp110, Ccpg1, Ccr1, Ccr10, Ccr1l1, Ccr2, Ccr3, Ccr4, Ccr5, Ccr6, Ccr7, Ccr8, Ccr9, Ccrl2, Ccs, Ccsap, Ccser2, Cct2,
Cct3, Cct4, Cct5, Cct6b, Cct7, Cct8, Cct8l1, Ccz1, Cd101, Cd109, Cd14, Cd151, Cd160, Cd164, Cd164l2, Cd177, Cd180, Cd19, Cd1d1, Cd1d2, Cd2, Cd200, Cd200l1, Cd200r1, Cd200r1l,
Cd200r3, Cd200r4, Cd207, Cd209a, Cd209b, Cd209e, Cd22, Cd226, Cd244a, Cd247, Cd248, Cd24a, Cd27, Cd274, Cd276, Cd28, Cd2ap, Cd2bp2, Cd300a, Cd300c, Cd300c2, Cd300e, Cd300lb, Cd300ld, Cd300ld3,
Cd300lf, Cd300lg, Cd302, Cd320, Cd33, Cd34, Cd36, Cd37, Cd38, Cd3d, Cd3g, Cd4, Cd40, Cd40lg, Cd44, Cd46, Cd47, Cd48, Cd5, Cd52, Cd53, Cd55, Cd55b, Cd59a, Cd59b,
Cd5l, Cd6, Cd63, Cd68, Cd69, Cd7, Cd72, Cd74, Cd79a, Cd79b, Cd80, Cd81, Cd82, Cd83, Cd84, Cd86, Cd8a, Cd8b1, Cd9, Cd93, Cd96, Cd99l2, Cda, Cdadc1, Cdan1,
Cdc123, Cdc14a, Cdc14b, Cdc16, Cdc20, Cdc20b, Cdc23, Cdc25a, Cdc25b, Cdc25c, Cdc26, Cdc27, Cdc34, Cdc37, Cdc37l1, Cdc40, Cdc42, Cdc42bpa, Cdc42bpb, Cdc42bpg, Cdc42ep1, Cdc42ep2, Cdc42ep3, Cdc42ep4, Cdc42se1,
Cdc42se2, Cdc45, Cdc50a, Cdc50c, Cdc5l, Cdc6, Cdc7, Cdc73, Cdca2, Cdca3, Cdca4, Cdca5, Cdca7, Cdca7l, Cdca8, Cdcp1, Cdcp2, Cdh1, Cdh10, Cdh11, Cdh12, Cdh13, Cdh16, Cdh17, Cdh18,
Cdh19, Cdh2, Cdh22, Cdh23, Cdh24, Cdh26, Cdh3, Cdh4, Cdh5, Cdh6, Cdh7, Cdh8, Cdh9, Cdhr1, Cdhr18, Cdhr2, Cdhr4, Cdhr5, Cdin1, Cdip1, Cdipt, Cdiptos, Cdk1, Cdk10, Cdk11b,
Cdk12, Cdk13, Cdk14, Cdk15, Cdk16, Cdk17, Cdk18, Cdk19, Cdk2, Cdk20, Cdk2ap1, Cdk2ap2, Cdk4, Cdk5, Cdk5r1, Cdk5r2, Cdk5rap1, Cdk5rap2, Cdk5rap3, Cdk6, Cdk7, Cdk8, Cdk9, Cdkal1, Cdkl1,
Cdkl2, Cdkl3, Cdkl4, Cdkl5, Cdkn1a, Cdkn1b, Cdkn1c, Cdkn2a, Cdkn2aip, Cdkn2b, Cdkn2c, Cdkn2d, Cdkn3, Cdnf, Cdo1, Cdon, Cdpf1, Cdr2, Cdr2l, Cdrt4, Cds1, Cds2, Cdsn, Cdt1, Cdv3,
Cdx1, Cdx4, Cdyl, Cdyl2, Ceacam1, Ceacam10, Ceacam11, Ceacam12, Ceacam16, Ceacam19, Ceacam2, Ceacam20, Ceacam3, Ceacam5, Cebpa, Cebpb, Cebpd, Cebpe, Cebpg, Cebpz, Cebpzos, Cecr2, Cela1, Cela2a, Cela3a,
Cela3b, Celf1, Celf2, Celf3, Celf5, Celf6, Celsr1, Celsr2, Celsr3, Cemip, Cemip2, Cenatac, Cend1, Cenpa, Cenpb, Cenpc1, Cenpe, Cenpf, Cenph, Cenpi, Cenpk, Cenpl, Cenpm, Cenpn, Cenpo,
Cenpp, Cenpq, Cenps, Cenpt, Cenpu, Cenpv, Cenpw, Cenpx, Cep104, Cep112, Cep120, Cep126, Cep128, Cep131, Cep135, Cep152, Cep162, Cep164, Cep170, Cep170b, Cep19, Cep192, Cep20, Cep250, Cep290,
Cep295, Cep295nl, Cep350, Cep41, Cep43, Cep44, Cep55, Cep57, Cep57l1, Cep63, Cep68, Cep70, Cep72, Cep76, Cep78, Cep83, Cep85, Cep85l, Cep89, Cep95, Cep97, Cept1, Cer1, Cercam, Cerk,
Cerkl, Cers1, Cers2, Cers3, Cers4, Cers5, Cers6, Cert1, Ces1a, Ces1b, Ces1c, Ces1d, Ces1e, Ces1f, Ces1g, Ces1h, Ces2a, Ces2b, Ces2c, Ces2e, Ces2g, Ces2h, Ces3a, Ces3b, Ces4a,
Cetn1, Cetn2, Cetn3, Cetn4, Cfap100, Cfap119, Cfap126, Cfap144, Cfap157, Cfap184, Cfap20, Cfap206, Cfap20dc, Cfap210, Cfap221, Cfap251, Cfap263, Cfap298, Cfap299, Cfap300, Cfap36, Cfap410, Cfap44, Cfap45, Cfap46,
Cfap47, Cfap52, Cfap53, Cfap54, Cfap57, Cfap58, Cfap61, Cfap65, Cfap69, Cfap70, Cfap73, Cfap74, Cfap77, Cfap91, Cfap97, Cfap97d1, Cfap97d2, Cfb, Cfc1, Cfd, Cfdp1, Cfh, Cfhr1, Cfhr2, Cfhr4,
Cfi, Cfl1, Cfl2, Cflar, Cfp, Cftr, Cga, Cgas, Cggbp1, Cgn, Cgnl1, Cgref1, Cgrrf1, Ch25h, Chac1, Chac2, Chad, Chadl, Chaf1a, Chaf1b, Champ1, Chchd1, Chchd10, Chchd2, Chchd2l2,
Chchd3, Chchd4, Chchd5, Chchd6, Chchd7, Chd1, Chd1l, Chd2, Chd3, Chd4, Chd5, Chd6, Chd7, Chd8, Chd9, Chdh, Chek1, Chek2, Cherp, Chfr, Chga, Chi3l1, Chia1, Chic2, Chid1,
Chil3, Chil5, Chit1, Chka, Chkb, Chl1, Chm, Chmp1a, Chmp1b2, Chmp2a, Chmp2b, Chmp3, Chmp4b, Chmp4c, Chmp5, Chmp6, Chmp7, Chn1, Chn2, Chordc1, Chp1, Chp2, Chpf, Chpf2, Chpt1,
Chrac1, Chrd, Chrdl1, Chrdl2, Chrm1, Chrm3, Chrm5, Chrna1, Chrna10, Chrna2, Chrna4, Chrna5, Chrna6, Chrna9, Chrnb1, Chrnb3, Chrnd, Chrne, Chst1, Chst10, Chst11, Chst12, Chst13, Chst14, Chst15,
Chst2, Chst3, Chst4, Chst5, Chst7, Chst8, Chst9, Chsy1, Chsy3, Chtf18, Chtf8, Chtop, Chuk, Churc1, Ciao1, Ciao2a, Ciao2b, Ciao3, Ciapin1, Ciart, Cib1, Cib2, Cib3, Cib4, Cibar1,
Cibar2, Cic, Cidea, Cideb, Cidec, Ciita, Cilk1, Cilp, Cilp2, Cimap1b, Cimap1c, Cimap1d, Cimap2, Cimap3, Cimip2a, Cimip2b, Cimip3, Cimip4, Cimip5, Cinp, Cip2a, Cipc, Cirbp, Cirsr, Cisd1,
Cisd2, Cisd3, Cish, Cit, Cited1, Cited2, Cited4, Ciz1, CK137956, Ckap2, Ckap2l, Ckap4, Ckap5, Ckb, Cklf, Ckmt1, Ckmt2, Cks1b, Cks1brt, Cks2, Clasp1, Clasp2, Clasrp, Clba1, Clca2,
Clca3a1, Clca3a2, Clca4a, Clca4b, Clcc1, Clcf1, Clcn1, Clcn2, Clcn3, Clcn4, Clcn5, Clcn6, Clcn7, Clcnka, Clcnkb, Cldn1, Cldn10, Cldn12, Cldn14, Cldn15, Cldn16, Cldn18, Cldn19, Cldn2, Cldn20,
Cldn22, Cldn23, Cldn24, Cldn3, Cldn34a, Cldn34c1, Cldn4, Cldn5, Cldn6, Cldn7, Cldn8, Cldn9, Cldnd1, Clec10a, Clec11a, Clec12a, Clec12b, Clec14a, Clec16a, Clec18a, Clec1b, Clec2d, Clec2g, Clec2h, Clec2i,
Clec2l, Clec2m, Clec3b, Clec4a1, Clec4a2, Clec4a3, Clec4a4, Clec4b1, Clec4b2, Clec4d, Clec4e, Clec4g, Clec4n, Clec5a, Clec7a, Clec9a, Clgn, Clhc1, Clic1, Clic3, Clic4, Clic5, Clic6, Clint1, Clip1,
Clip2, Clip3, Clip4, Clk1, Clk2, Clk3, Clk4, Clmn, Clmp, Cln3, Cln5, Cln6, Cln8, Clnk, Clns1a, Clock, Clp1, Clpb, Clpp, Clptm1, Clptm1l, Clpx, Clrn1, Clrn2, Clrn3,
Clspn, Clstn1, Clstn2, Clstn3, Clta, Cltb, Cltc, Cltrn, Clu, Cluh, Clvs1, Clvs2, Clybl, Cma1, Cma2, Cmah, Cmas, Cmbl, Cmc1, Cmc2, Cmc4, Cmip, Cmklr1, Cmpk1, Cmpk2,
Cmss1, Cmtm1, Cmtm2a, Cmtm2b, Cmtm3, Cmtm4, Cmtm5, Cmtm6, Cmtm7, Cmtm8, Cmtr1, Cmtr2, Cmya5, CN725425, Cnbd2, Cnbp, Cndp1, Cndp2, Cnep1r1, Cnga1, Cnga2, Cnga3, Cngb1, Cnih1, Cnih2,
Cnih3, Cnih4, Cnksr1, Cnksr2, Cnksr3, Cnmd, Cnn1, Cnn2, Cnn3, Cnnm1, Cnnm2, Cnnm3, Cnnm4, Cnot1, Cnot10, Cnot11, Cnot12, Cnot2, Cnot3, Cnot4, Cnot6, Cnot6l, Cnot7, Cnot8, Cnot9,
Cnp, Cnppd1, Cnpy1, Cnpy2, Cnpy3, Cnpy4, Cnr1, Cnr2, Cnrip1, Cnst, Cntd1, Cntfr, Cntln, Cntn1, Cntn2, Cntn4, Cntn6, Cntnap1, Cntnap2, Cntnap3, Cntnap4, Cntnap5a, Cntnap5b, Cntnap5c, Cntrl,
Cntrob, Coa3, Coa4, Coa5, Coa6, Coa7, Coa8, Coasy, Cobl, Cobll1, Cog1, Cog2, Cog3, Cog4, Cog5, Cog6, Cog7, Cog8, Coil, Col10a1, Col11a1, Col11a2, Col12a1, Col13a1, Col14a1,
Col15a1, Col16a1, Col17a1, Col18a1, Col19a1, Col1a1, Col1a2, Col20a1, Col22a1, Col23a1, Col24a1, Col25a1, Col26a1, Col27a1, Col28a1, Col2a1, Col3a1, Col4a1, Col4a2, Col4a4, Col4a5, Col4a6, Col5a1, Col5a2, Col5a3,
Col6a1, Col6a2, Col6a3, Col6a4, Col6a5, Col6a6, Col7a1, Col8a1, Col8a2, Col9a1, Col9a2, Col9a3, Colec11, Colec12, Colgalt1, Colgalt2, Colq, Commd1, Commd1b, Commd2, Commd3, Commd4, Commd5, Commd6, Commd7,
Commd8, Commd9, Comp, Comt, Comtd1, Cop1, Copa, Copb1, Copb2, Cope, Copg1, Copg2, Coprs, Cops2, Cops3, Cops4, Cops5, Cops6, Cops7a, Cops7b, Cops8, Cops9, Copz1, Copz2, Coq10a,
Coq10b, Coq2, Coq3, Coq4, Coq5, Coq6, Coq7, Coq8a, Coq8b, Coq9, Corin, Coro1a, Coro1b, Coro1c, Coro2a, Coro2b, Coro6, Coro7, Cort, Cotl1, Cox10, Cox11, Cox14, Cox15, Cox16,
Cox17, Cox18, Cox19, Cox20, Cox4i1, Cox4i2, Cox5a, Cox5b, Cox5b-ps, Cox6a1, Cox6a2, Cox6b1, Cox6b2, Cox6c, Cox7a1, Cox7a2, Cox7a2l, Cox7b, Cox7c, Cox8a, Cox8b, Cox8c, Coxfa4, Coxfa4l3, Cp,
Cpa1, Cpa2, Cpa3, Cpa4, Cpa5, Cpap, Cpb2, Cpd, Cpe, Cpeb1, Cpeb2, Cpeb3, Cpeb4, Cped1, Cplane1, Cplane2, Cplx1, Cplx2, Cplx3, Cplx4, Cpm, Cpn1, Cpn2, Cpne1, Cpne2,
Cpne3, Cpne4, Cpne5, Cpne6, Cpne7, Cpne8, Cpne9, Cpox, Cpped1, Cpq, Cps1, Cpsf1, Cpsf2, Cpsf3, Cpsf4, Cpsf4l, Cpsf6, Cpsf7, Cpt1a, Cpt1b, Cpt1c, Cpt2, Cptp, Cpxm1, Cpxm2,
Cr1l, Cr2, Crabp1, Crabp2, Cracd, Cracdl, Cracr2a, Cracr2b, Cradd, Cramp1, Crat, Crb1, Crb2, Crb3, Crbn, Crcp, Creb1, Creb3, Creb3l1, Creb3l2, Creb3l3, Creb3l4, Creb5, Crebl2, Crebrf,
Crebzf, Creg1, Creg2, Creld1, Creld2, Crem, Crh, Crhr2, Crim1, Crip1, Crip2, Crip3, Cript, Cripto, Crisp1, Crisp2, Crisp3, Crispld2, Crk, Crkl, Crlf1, Crlf2, Crlf3, Crls1, Crmp1,
Crnkl1, Crnn, Crocc, Crot, Crp, Crppa, Crtac1, Crtam, Crtap, Crtc1, Crtc2, Crtc3, Crx, Cry1, Cry2, Cryab, Cryba1, Cryba2, Cryba4, Crybb1, Crybb2, Crybb3, Crybg1, Crybg2, Crybg3,
Cryga, Cryge, Crygf, Crygn, Crygs, Cryl1, Cryz, Cryzl1, Cryzl2, Cs, Csad, Csdc2, Csde1, Cse1l, Csf1, Csf1r, Csf2, Csf2ra, Csf2rb, Csf2rb2, Csf3, Csf3r, Csgalnact1, Csgalnact2, Csk,
Csl, Csmd1, Csmd2, Csmd3, Csn1s1, Csn1s2a, Csn3, Csnk1a1, Csnk1d, Csnk1e, Csnk1g1, Csnk1g2, Csnk1g3, Csnk2a1, Csnk2a2, Csnk2a2ip, Csnk2b, Cspg4b, Cspg5, Cspp1, Csrnp1, Csrnp2, Csrnp3, Csrp1, Csrp2
